Paucigranulocytic Asthma
Homo sapiens, Harmonizome dataset DisGeNET Gene-Disease Associations

Link: https://www.disgenet.org/browser/0/1/0/C2363819
Set type: disease
Association: gene-disease associations curated from genetic association studies
Measurement: genetic association by data aggregation from genome-wide association and other genetic association studies

Genes (10):
- KAT2B (lysine acetyltransferase 2B)
- CPA4 (carboxypeptidase A4)
- DNASE1L3 (deoxyribonuclease 1L3)
- CPA3 (carboxypeptidase A3)
- ALPL (alkaline phosphatase, biomineralization associated)
- MOK (MOK protein kinase)
- IL1B (interleukin 1 beta)
- AGER (advanced glycosylation end-product specific receptor)
- FLCN (folliculin)
- CXCR2 (C-X-C motif chemokine receptor 2)
